KATNB1 (Homo sapiens): relations recorded in curated interaction databases

KATNB1 interacts with ALK (IntAct/BioGRID) [PMID 35384245]; ARF4 (BioGRID) [PMID 37689310]; ASB3 (IntAct/BioGRID) [PMID 28514442, 33961781]; ASPM (IntAct) [PMID 26929214, 28436967]; ATP5F1A (BioGRID) [PMID 37689310]; BICD2 (BioGRID) [PMID 28718761]; BTK (IntAct/BioGRID) [PMID 28514442, 33961781]; CAMSAP2 (BioGRID) [PMID 34079125]; CAMSAP3 (BioGRID) [PMID 29395789]; CCT2 (BioGRID) [PMID 33961781, 37689310]; CCT5 (BioGRID) [PMID 33961781, 37689310]; CCT6A (BioGRID) [PMID 37689310]; CCT7 (IntAct/BioGRID) [PMID 28514442, 33961781]; CEP170 (IntAct) [PMID 26929214]; DDOST (BioGRID) [PMID 37689310]; DYNC1H1 (IntAct/BioGRID) [PMID 16203747, 26929214]; FLNA (BioGRID) [PMID 37689310]; GABARAP (BioGRID) [PMID 22939629]; HOOK1 (HPRD) [PMID 18799622]; KATNA1 (IntAct/BioGRID/HPRD) [PMID 9568719, 10751153, 16203747, 22939629, 26496610, 26929214 and 3 more]; KATNAL1 (IntAct/BioGRID) [PMID 26929214, 37689310]; KATNBL1 (IntAct/BioGRID) [PMID 26186194, 26929214, 28514442, 33961781]; KATNIP (IntAct/BioGRID) [PMID 26714646, 37689310]; KIFC3 (IntAct) [PMID 26929214]; KNL1 (IntAct) [PMID 26929214].
KATNB1 interacts with LMNB1 (IntAct) [PMID 26929214]; MACF1 (IntAct) [PMID 26929214]; MCCC2 (BioGRID) [PMID 37689310]; MPHOSPH9 (IntAct) [PMID 26929214]; MSH3 (BioGRID) [PMID 22939629]; NDEL1 (BioGRID) [PMID 16203747]; NEK3 (IntAct/BioGRID) [PMID 26929214, 32707033, 37689310]; NUDC (IntAct/BioGRID) [PMID 26929214, 37689310]; NUMA1 (IntAct) [PMID 26929214]; PAFAH1B1 (BioGRID) [PMID 16203747]; PCCB (BioGRID) [PMID 37689310]; PCM1 (IntAct) [PMID 26929214]; PFDN1 (BioGRID) [PMID 33961781, 37689310]; PFDN2 (IntAct/BioGRID) [PMID 28514442, 33961781, 37689310]; PFDN4 (IntAct/BioGRID) [PMID 28514442, 33961781, 37689310]; PFDN5 (BioGRID) [PMID 37689310]; PFDN6 (BioGRID) [PMID 37689310]; PHB2 (BioGRID) [PMID 37689310]; PLEKHA4 (BioGRID) [PMID 31091453]; PNMA2 (BioGRID) [PMID 33961781]; PRKN (BioGRID) [PMID 35509820]; PTPN2 (BioGRID) [PMID 22939629]; RACK1 (BioGRID) [PMID 37689310]; RAD54L2 (BioGRID) [PMID 37689310]; RIGI (BioGRID) [PMID 32513696].
KATNB1 interacts with RPL11 (BioGRID) [PMID 37689310]; RPL23 (BioGRID) [PMID 37689310]; RPL27A (BioGRID) [PMID 37689310]; RPL9 (BioGRID) [PMID 37689310]; RPL9P7 (BioGRID) [PMID 37689310]; RPL9P8 (BioGRID) [PMID 37689310]; RPS16 (BioGRID) [PMID 37689310]; RPS3 (BioGRID) [PMID 37689310]; RXFP3 (IntAct/BioGRID) [PMID 28298427]; SEC16A (IntAct) [PMID 26929214]; SH3KBP1 (BioGRID) [PMID 19531213]; SNCA (BioGRID) [PMID 36634849]; SSX2IP (IntAct/BioGRID) [PMID 26638075]; TCP1 (BioGRID) [PMID 37689310]; TGFBR1 (BIND/HPRD) [PMID 15761153]; TUBA1A (IntAct) [PMID 26929214]; TUBA1B (IntAct) [PMID 26929214]; TUBA1C (IntAct) [PMID 26929214]; TUBA3C (IntAct) [PMID 26929214]; TUBA3D (IntAct) [PMID 26929214]; TUBA3E (IntAct) [PMID 26929214]; TUBA4A (IntAct) [PMID 26929214]; TUBB (IntAct) [PMID 26929214]; TUBB1 (IntAct) [PMID 26929214]; TUBB2A (IntAct) [PMID 26929214].
KATNB1 interacts with TUBB3 (IntAct) [PMID 26929214]; TUBB4A (IntAct) [PMID 26929214]; TUBB4B (IntAct) [PMID 26929214]; TUBB6 (IntAct) [PMID 26929214]; TUBB8 (IntAct) [PMID 26929214]; TUBGCP6 (IntAct/BioGRID) [PMID 26929214, 37689310]; VBP1 (BioGRID) [PMID 37689310]; VDAC1 (BioGRID) [PMID 37689310]; VHL (IntAct) [PMID 32814053]; WDR62 (IntAct) [PMID 26929214]; XRN1 (BioGRID) [PMID 15231747]; ZRANB1 (BioGRID) [PMID 35944360].
KATNB1 is in a complex with KATNA1 (IntAct/CORUM) [PMID 14681455, 26714646, 28436967, 28783150, 29752405]; KATNAL1 (IntAct/CORUM) [PMID 14681455, 26714646, 28436967, 28783150, 29752405]; KATNAL2 (IntAct) [PMID 14681455, 28436967, 28783150, 29752405]; KATNBL1 (CORUM) [PMID 26714646].